Organism: Homo sapiens
Source: Alliance of Genome Resources disease annotations
Evidence codes: IAGP association of genotype and phenotype

Associated genes (1):
- CD4 (CD4 molecule): implicated, IAGP

Disease: immunodeficiency 79
A T cell deficiency characterized by childhood onset of recurrent and recalcitrant skin warts due to uncontrolled viral infection with human papillomavirus and absence of the CD4 antigen on T cells, monocytes, and dendritic cells that has material basis in homozygous or compound heterozygous mutation in CD4 on chromosome 12p13.
Identifier: DOID:0112277
Synonyms: IMD79
Parent terms: is a autosomal recessive disease; is a T cell deficiency
